GO term: plasma membrane of growing cell tip
Species: Schizosaccharomyces pombe
Database: Gene Ontology annotations
Description: Any plasma membrane part that is part of a growing cell tip.
Identifier: GO:1902929
Synonyms: growing cell tip plasma membrane part; plasma membrane part of growing cell end; plasma membrane part of growing cell tip
Parent terms: is a plasma membrane of cell tip; part of growing cell tip
Aspect: cellular component
Evidence codes: IBA biological aspect of ancestor; IDA direct assay

Genes annotated directly (1):
- rax2 (cell polarity factor Rax2): is active in, IDA PMID:17085965; IBA
